Gene set: LENS
Organism: Homo sapiens
Source: Enrichr library TISSUES Curated 2025
Set type: genes or proteins expressed in a tissue or cell type
Resource: https://tissues.jensenlab.org/Search

Genes (42):
- FOXE3 (forkhead box E3)
- BFSP1 (beaded filament structural protein 1)
- GLRX (glutaredoxin)
- CLCN4 (Cl-/H+ antiporter 4)
- KCNJ2 (potassium inwardly rectifying channel subfamily J member 2)
- CRYGA (crystallin gamma A)
- CRYGC (crystallin gamma C)
- KCNC3 (potassium voltage-gated channel subfamily C member 3)
- KCNMA1 (potassium calcium-activated channel subfamily M alpha 1)
- NPRL3 (NPR3 like, GATOR1 complex subunit)
- CHRM5 (cholinergic receptor muscarinic 5)
- LIM2 (lens intrinsic membrane protein 2)
- BTBD6 (BTB domain containing 6)
- TXN2 (thioredoxin 2)
- HDAC9 (histone deacetylase 9)
- KCNS3 (potassium voltage-gated channel modifier subfamily S member 3)
- TXNIP (thioredoxin interacting protein)
- CRYGS (crystallin gamma S)
- LGSN (lengsin, lens protein with glutamine synthetase domain)
- KCNAB2 (potassium voltage-gated channel subfamily A regulatory beta subunit 2)
- CLCN2 (chloride voltage-gated channel 2)
- CRYBB1 (crystallin beta B1)
- CLNS1A (chloride nucleotide-sensitive channel 1A)
- CLCN7 (Cl-/H+ antiporter 7)
- KCNS1 (potassium voltage-gated channel modifier subfamily S member 1)
- PSIP1 (PC4 and SRSF1 interacting protein 1)
- DHX34 (DExH-box helicase 34)
- EYA2 (EYA transcriptional coactivator and phosphatase 2)
- CRYGD (crystallin gamma D)
- KCNB1 (potassium voltage-gated channel subfamily B member 1)
- ALDH1A1 (aldehyde dehydrogenase 1 family member A1)
- LOC102724652 (crystallin alpha A2)
- BFSP2 (beaded filament structural protein 2)
- GJA3 (gap junction protein alpha 3)
- TMEM114 (transmembrane protein 114)
- STX4 (syntaxin 4)
- CRYBB3 (crystallin beta B3)
- CLCN3 (Cl-/H+ antiporter 3)
- EYA4 (EYA transcriptional coactivator and phosphatase 4)
- GJA8 (gap junction protein alpha 8)
- S100A9 (S100 calcium binding protein A9)
- CRYBB2 (crystallin beta B2)
